Organism: Homo sapiens
Source: DisGeNET, curated associations
Class: Disease or Syndrome

Associated genes (19):
- DSP (desmoplakin): score 0.30; CTD; 1 papers
- ESR1 (estrogen receptor 1): score 0.30; CTD; 1 papers
- GPER1 (G protein-coupled estrogen receptor 1): score 0.30; CTD; 1 papers
- HIF1A (hypoxia inducible factor 1 subunit alpha): score 0.30; CTD; 1 papers
- MMP3 (matrix metallopeptidase 3): score 0.30; CTD; 1 papers
- PARN (poly(A)-specific ribonuclease): score 0.30; CTD; 1 papers
- PLAU (plasminogen activator, urokinase): score 0.30; CTD; 1 papers
- SFTPC (surfactant protein C): score 0.30; CTD; 0 papers
- STAT3 (signal transducer and activator of transcription 3): score 0.30; CTD; 1 papers
- TERC (telomerase RNA component): score 0.30; CTD; 3 papers
- TERT (telomerase reverse transcriptase): score 0.30; CTD; 5 papers
- WNT5A (Wnt family member 5A): score 0.30; CTD; 1 papers
- FAM13A (family with sequence similarity 13 member A): score 0.30; CTD; 1 papers
- ATP11A (ATPase phospholipid transporting 11A): score 0.30; CTD; 1 papers
- RTEL1 (regulator of telomere elongation helicase 1): score 0.30; CTD; 1 papers
- STN1 (STN1 subunit of CST complex): score 0.30; CTD; 1 papers
- DPP9 (dipeptidyl peptidase 9): score 0.30; CTD; 1 papers
- MUC5B (mucin 5B, oligomeric mucus/gel-forming): score 0.30; CTD; 1 papers
- SFTPA2 (surfactant protein A2): score 0.30; CTD; 0 papers

Disease: Hamman-Rich Disease
UMLS: C4721508
